cornea (part 1 of 3)
Sus scrofa, TISSUES (Jensen lab), experiments channel; confidence from 1 to 5

The transparent part of the coat of the eyeball that covers the iris and pupil and admits light to the interior.

Identifier: BTO:0000286
Parent terms: part of eye
Aspect: BrendaTissueOBO

Genes annotated directly: confidence 0, Array (3560):
A0A286ZHX0_PIG, A0A286ZS45_PIG, A0A286ZW56_PIG, A0A287AX26_PIG, A0A287B4H3_PIG, A0A287B5P1_PIG, A0A287B8J8_PIG, A0A287BKK9_PIG, A0A287BS73_PIG, A0A5G2QG23_PIG, A0A5G2QGQ9_PIG, A0A5G2QIM0_PIG, A0A5G2QQM5_PIG, A0A5G2QZE0_PIG, A0A5G2R0J5_PIG, A0A5G2R693_PIG, A0A5G2R9S5_PIG, A0A5G2RFA1_PIG, A0A5G2RGZ8_PIG, A0A5G2RNA6_PIG, A1BG, AAAS, AACS, AAMDC, AARS2,
AASDHPPT, AASS, AATF, ABCA1, ABCA3, ABCA6, ABCA9, ABCB1, ABCB6, ABCC1, ABCC2, ABCF1, ABCF2, ABCG8, ABHD1, ABHD10, ABHD11, ABHD14A, ABITRAM, ABL1, ABL2, ABLIM2, ABRACL, ABTB1, ACAD10,
ACAD9, ACADS, ACAN, ACBD6, ACE, ACE2, ACER2, ACKR1, ACOT6, ACOT8, ACP6, ACSM5, ACSS2, ACTA1, ACTR5, ACTR6, ACVRL1, ACYP1, ADA, ADAM11, ADAM15, ADAM19, ADAM8, ADAMTS19, ADAMTS2,
ADAMTS20, ADAMTS3, ADAMTS8, ADAMTS9, ADAMTSL3, ADAP1, ADAP2, ADARB1, ADAT1, ADAT2, ADCK1, ADCY3, ADCY5, ADD2, ADGRB2, ADGRB3, ADGRD1, ADGRF5, ADGRG2, ADGRG5, ADGRL3, ADI1, ADNP2, ADORA1, ADORA2A,
ADPRH, ADPRS, ADRA1B, ADRA2A, ADRB1, ADSS2, AEN, AFG1L, AFG2A, AFG2B, AGAP2, AGAP3, AGBL5, AGFG2, AGT, AGTPBP1, AHSG, AIFM3, AIMP2, AK1, AK2, AK8, AKAP12, AKAP7, AKIP1,
AKIRIN2, AKT2, ALAS1, ALAS2, ALDH16A1, ALDH1A3, ALDH1L1, ALDH1L2, ALDH5A1, ALG12, ALG13, ALG14, ALG5, ALG6, ALKBH2, ALKBH4, ALKBH8, ALOX5, ALOX5AP, AMBP, AMDHD1, AMELX, AMER1, AMIGO3, AMN,
AMOTL2, AMPD3, AMPH, ANAPC10, ANAPC7, ANGEL2, ANGPT4, ANKMY2, ANKRD13B, ANKRD35, ANKRD42, ANKRD49, ANKRD60, ANKS1A, ANKS3, ANKS6, ANKZF1, ANLN, ANO4, ANO9, ANP32E, AOC1, AP1AR, AP1G2, AP1S2,
AP2S1, AP4B1, AP4E1, AP4S1, AP5M1, APAF1, APBB1, APEX2, APIP, APLF, APOBEC1, APOBEC3B, APOO, APOOL, APTX, AQP2, ARAP1, ARHGAP24, ARHGAP27, ARHGAP30, ARHGAP31, ARHGAP39, ARHGAP44, ARHGAP45, ARHGEF1,
ARHGEF10L, ARHGEF11, ARHGEF15, ARHGEF19, ARHGEF25, ARHGEF26, ARHGEF28, ARHGEF39, ARHGEF40, ARHGEF5, ARHGEF7, ARID3B, ARID4A, ARK2C, ARL10, ARL11, ARL4A, ARL4D, ARL6, ARL9, ARMC7, ARMH4, ARNT2, ARRDC3, ARSB,
ARSG, ARSJ, ART1, AS3MT, ASAP3, ASB15, ASB8, ASCL4, ASF1B, ASL, ASNS, ASPA, ASPHD2, ASXL1, ATAD2, ATAD3A, ATF5, ATG12, ATG14, ATG16L1, ATG2A, ATG4C, ATG9B, ATL1, ATOH8,
ATOSB, ATP10A, ATP4B, ATP5ME, ATP6V0A4, ATP6V1B1, ATP6V1C1, ATP6V1D, ATP6V1F, ATPAF2, ATR, ATXN2L, ATXN7L1, ATXN7L2, AURKB, AVP, AVPI1, AWAT2, AXIN2, B3GALNT1, B3GALT2, B3GAT2, B3GLCT, B3GNT5, B4GALNT1,
B4GALNT2, B4GALT2, B4GAT1, B9D2, BAALC, BAG1, BAG4, BAHD1, BAK1, BAMBI, BANP, BAP1, BARD1, BAX, BBS12, BBS4, BCAM, BCAP29, BCAR3, BCCIP, BCDIN3D, BCKDHB, BCL10, BCL11A, BCL3,
BCL6B, BCL7A, BCL7B, BCO2, BCORL1, BDH2, BDKRB2, BEND4, BEST1, BET1, BFSP2, BHLHA9, BICD1, BICDL2, BICRA, BID, BIN3, BLMH, BLOC1S5, BLTP2, BLTP3B, BLVRA, BLVRB, BMERB1, BMI1,
BMP1, BMP3, BMPER, BMS1, BNIP1, BNIPL, BORCS5, BPHL, BPIFA1, BPIFB2, BRAT1, BRINP2, BRMS1L, BRPF3, BSPRY, BST1, BTBD17, BTBD8, BTG3, BUD13, BUD23, BUD31, BZW2, C11orf1, C11orf53,
C11orf54, C11orf80, C12H17orf75, C12orf29, C12orf65, C12orf66, C14H22orf15, C14H8orf74, C14orf119, C15H2orf69, C15orf39, C17orf80, C19orf12, C19orf54, C1D, C1GALT1, C1GALT1C1, C1H15orf61, C1orf56, C1QC, C1QL3, C1QTNF12, C1QTNF3, C1QTNF7, C1RL,
C20orf27, C2CD2, C2CD3, C2orf49, C2orf72, C2orf73, C2orf88, C3H2orf42, C3orf18, C3orf67, C4H1orf52, C4H8orf33, C4orf19, C4orf33, C4orf46, C5H12orf57, C5orf30, C6H19orf18, C6H1orf174, C6orf62, C7orf50, C8G, C9orf131, C9orf72, CA10,
CA12, CA13, CA14, CA2, CACNA1E, CACNA1I, CACNA2D2, CACNB2, CACNB3, CACNG5, CACNG6, CADM4, CADPS, CADPS2, CALCR, CALCRL, CALHM2, CALY, CAMK1, CAMK1D, CAMK1G, CAMK2N1, CAMKK1, CAMTA2, CAPN6,
CARD10, CARD14, CARD19, CARNMT1, CARS2, CASP10, CASP8AP2, CASQ1, CASQ2, CASR, CASS4, CATSPER2, CATSPERG, CBFA2T3, CBLN4, CCAR2, CCDC102A, CCDC107, CCDC12, CCDC120, CCDC122, CCDC125, CCDC126, CCDC136, CCDC137,
CCDC148, CCDC177, CCDC185, CCDC188, CCDC22, CCDC24, CCDC30, CCDC33, CCDC59, CCDC61, CCDC66, CCDC69, CCDC71, CCDC74B, CCDC82, CCDC88A, CCDC9, CCDC92, CCL17, CCL19, CCL2, CCL21, CCL24, CCM2, CCN4,
CCN5, CCN6, CCNB2, CCNJ, CCNJL, CCNQ, CCNYL1, CCR10, CCSAP, CCT8L2, CD19, CD2, CD200, CD209, CD22, CD248, CD2BP2, CD34, CD36, CD37, CD3D, CD3G, CD53, CD70, CD72,
CD84, CD8A, CD93, CDADC1, CDC25A, CDC37L1, CDC40, CDC42BPB, CDCA4, CDCA7, CDH12, CDH16, CDH23, CDH24, CDIP1, CDK11, CDK14, CDK15, CDK2, CDK3, CDK5R1, CDKAL1, CDKL1, CDKL2, CDKN3,
CDON, CDPF1, CDR2L, CDX2, CEACAM16, CEACAM18, CECR2, CELA2, CELF1, CELF6, CELSR3, CENPC, CENPK, CENPP, CENPV, CENPW, CEP104, CEP131, CEP135, CEP170B, CEP20, CEP290, CEP57, CEP76, CEP85L,
CEP89, CEP97, CERS3, CERT1, CES1, CFAP157, CFAP184, CFAP20, CFAP58, CFAP65, CFAP70, CFAP73, CFP, CGN, CGREF1, CGRRF1, CH25H, CHAD, CHADL, CHAT, CHCHD4, CHCHD5, CHD1, CHD1L, CHD7,
CHDH, CHEK1, CHFR, CHGB, CHI3L1, CHM, CHMP1A, CHMP4C, CHMP6, CHODL, CHPF, CHRD, CHRDL2, CHRNA10, CHRNA3, CHRNA7, CHRNA9, CHRNB1, CHST12, CHST15, CHST4, CIB2, CIBAR1, CIDEA, CIDEC,
CIITA, CISD3, CISH, CITED4, CKAP2, CKM, CKMT1A, CLASRP, CLC, CLCC1, CLCN1, CLCN5, CLDN14, CLDN17, CLDN18, CLDN6, CLEC11A, CLEC14A, CLEC7A, CLIC5, CLIP3, CLK3, CLMP, CLN5, CLYBL,
CMAS, CMKLR1, CMKLR2, CMPK2, CMTM5, CMTM7, CNIH3, CNKSR2, CNNM4, CNOT10, CNOT6, CNP, CNPY3, CNR1, CNST, CNTN3, CNTN5, CNTNAP5, COASY, COL11A1, COL13A1, COL14A1, COL15A1, COL21A1, COL26A1,
COL27A1, COL4A1, COL4A2, COL4A3, COL9A1, COLEC10, COLQ, COMMD2, COMMD3, COMMD6, COMMD8, COMTD1, COP1, COPS9, CORO1A, CORO2A, COX18, CPEB1, CPLANE2, CPN1, CPNE8, CPSF2, CPSF4, CPT2, CPVL,
CRABP2, CRACDL, CRACR2A, CREB3, CREB3L4, CRELD1, CRLF3, CRLS1, CROT, CRPPA, CRTAP, CRTC2, CRTC3, CRYL1, CSF1, CSF2, CSF3, CSF3R, CSKMT, CSMD1, CSNK1G2, CSPG4, CSPP1, CSRNP1, CSTF2,
CTCFL, CTDP1, CTNNA3, CTNNBIP1, CTNNBL1, CTNND1, CTRB2, CTRL, CTSS, CUEDC1, CUL4B, CUL5, CWC22, CXorf38, CXXC5, CYB561D1, CYB5D2, CYBC1, CYP11A1, CYP26A1, CYP2J34, CYP2W1, CYP39A1, CYP4B1, CYP4V2,
CYP7B1, CYREN, CYRIA, DAGLB, DALRD3, DAP3, DAPK1, DARS1, DARS2, DAZAP1, DBH, DBNDD1, DBNL, DCAF10, DCAF11, DCAF13, DCBLD1, DCBLD2, DCLK2, DCLRE1A, DCLRE1B, DCPS, DCTN3, DCTN6, DCUN1D4,
DCX, DDIT4L, DDRGK1, DDX20, DDX21, DDX23, DDX24, DDX31, DDX47, DDX51, DDX52, DDX55, DDX56, DDX60, DECR2, DEF6, DENND2B, DENND3, DERL3, DFFB, DGAT1, DGKE, DGKZ, DHCR7, DHFR,
DHH, DHRS1, DHRS13, DHRS9, DHX29, DHX30, DHX36, DHX40, DHX57, DHX58, DHX8, DIAPH3, DIO2, DIO3, DIPK1A, DIPK2A, DIPK2B, DIRAS3, DIS3L, DIS3L2, DISP2, DISP3, DKK1, DLC1, DLEU7,
DLL4, DLX1, DLX3, DMAP1, DMRTB1, DMTN, DMXL1, DNAAF5, DNAAF8, DNAH10, DNAH12, DNAH9, DNAJA3, DNAJB14, DNAJB4, DNAJC12, DNAJC14, DNAJC15, DNAJC17, DNAJC18, DNAJC2, DNAJC21, DNAJC6, DNAJC9, DNAL1,
DNASE1, DNHD1, DNM1, DNPEP, DNTTIP1, DOCK10, DOCK3, DOCK4, DOK1, DOK7, DOLK, DOLPP1, DOP1B, DPF1, DPF3, DPH1, DPM2, DPP10, DPP3, DPY19L1, DRAXIN, DRC2, DRD2, DSCAM, DSN1,
DSPP, DTL, DTNBP1, DTWD1, DTX3, DTX3L, DUOX2, DUS1L, DUSP10, DUSP13B, DUSP15, DUSP2, DUSP28, DUSP3, DVL1, DYM, DYNC1I2, DYNC1LI1, DYNC2I1, DYNC2I2, DYRK1B, DYRK3, DZIP1, DZIP3, E2F1,
E2F3, E2F5, E2F6, E4F1, EARS2, EBF4, EBNA1BP2, EBP, ECD, ECHDC3, ECRG4, EDA, EDAR, EDARADD, EDC3, EDEM2, EDNRA, EED, EEF2KMT, EEIG2, EFCAB6, EFCAB7, EFNA4, EFNA5, EFNB3,
EGF, EGFL6, EGFL7, EGLN2, EHBP1, EHF, EIF2AK1, EIF2AK3, EIF2B2, EIF2B3, EIF2D, EIF3M, EIF4E2, EIF4ENIF1, ELAC1, ELAPOR2, ELAVL3, ELF4, ELFN2, ELL, ELMO3, ELMOD1, ELMOD2, ELMOD3, ELOVL4,
EMC9, EMCN, EME1, EMID1, EMILIN1, EMILIN2, EML3, EML5, ENG, ENGASE, ENO4, ENOX2, ENTR1, ENTREP1, ENTREP2, EOGT, EPB41L3, EPCAM, EPHA1, EPHA5, EPHA7, EPHA8, EPHB2, EPHB4, EPHX3,
EPN3, EPS8L1, ERCC4, ERCC6, ERCC8, ERICH3, ERMAP, ERMARD, ERN1, ERO1B, ESF1, ESPN, ESPNL, ESRRB, ETFRF1, ETHE1, ETV1, EVC, EVI5, EVI5L, EVL, EVPL, EXD2, EXOC3L4, EXOG,
EXOSC1, EXOSC2, EXTL2, EYA1, EZH1, F12, F1RHG2_PIG, F1RI37_PIG, F1RWE6_PIG, F1RXJ3_PIG, F1RYH2_PIG, F1S501_PIG, F1S975_PIG, F1SUX2_PIG, F2RL2, FAABTP, FAAH, FAM110A, FAM110B, FAM114A2, FAM117B, FAM124A, FAM131C, FAM149B1, FAM162B,
FAM170B, FAM171A2, FAM174B, FAM177B, FAM178B, FAM181B, FAM185A, FAM193A, FAM20A, FAM20C, FAM217B, FAM221B, FAM222B, FAM234A, FAM234B, FAM25A, FAM3A, FAM3B, FAM53C, FAM76B, FAM78A, FAM78B, FAN1, FANCG, FASTK,
FASTKD3, FBLN7, FBXL18, FBXL6, FBXO15, FBXO17, FBXO22, FBXO24, FBXO25, FBXO39, FBXO4, FBXO41, FBXO7, FBXW8, FCAMR, FCGBP, FCRLA, FCSK, FDPS, FDXACB1, FDXR, FECH, FEM1C, FEN1, FEZ1,
FEZ2, FFAR1, FGD5, FGF13, FGF14, FGF2, FGF21, FGF23, FGF8, FGFR3, FGG, FGGY, FGL2, FGR, FHIP1B, FHIP2B, FHL2, FIGLA, FILIP1L, FITM1, FJX1, FKBP3, FKBP7, FKBPL, FLAD1,
FLOT2, FLT3, FLVCR1, FLYWCH1, FLYWCH2, FN3K, FN3KRP, FNDC1, FNDC4, FNTB, FOXA2, FOXA3, FOXB1, FOXD4, FOXF2, FOXJ1, FOXL1, FOXN1, FOXN2, FOXRED2, FREM2, FRG1, FRMD1, FRMD3, FRMD8,
FRMPD2, FRS3, FSCN1, FSCN2, FSD1L, FTH1, FTSJ1, FUBP3, FUT1, FUT2, FXYD2, FXYD5, FYB2, FZD3, G2E3, G6PC3, GAA, GABRB2, GABRD, GAD2, GADD45G, GALK1, GALNT12, GALNT16, GALNT5,
GALNT9, GALP, GALR2, GAREM2, GARIN5A, GARNL3, GAS2L3, GATA2, GATA5, GATAD1, GCA, GCC1, GCC2, GCKR, GCLC, GDF10, GDPD2, GEMIN2, GET1, GFAP, GFER, GFI1B, GFM1, GFOD1, GFRA4,
GGA3, GGH, GGNBP2, GGPS1, GGT1, GGT6, GGTA1, GIGYF2, GJD4, GLA, GLB1L2, GLE1, GLI1, GLI2, GLI4, GLIPR1, GLMN, GLMP, GLRX3, GLTPD2, GMCL1, GMNN, GMPR, GMPR2, GMPS,
GNA14, GNB1L, GNB3, GNL1, GNPAT, GNPDA2, GNRHR2, GOLGA2, GOLGA5, GOLGB1, GOLT1B, GON4L, GON7, GORAB, GP2, GPAM, GPAT3, GPATCH1, GPATCH2, GPC4, GPC6, GPD1L, GPER1, GPHB5, GPN1,
GPR108, GPR153, GPR15LG, GPR160, GPR173, GPR180, GPR183, GPR37L1, GPR52, GPR68, GPR75, GPR83, GPRASP2, GPSM3, GPT, GPX7, GRAP2, GRB10, GRB7, GREB1L, GRHL2, GRHPR, GRIA1, GRID1, GRID2,
GRIK3, GRIK4, GRIK5, GRIN2A, GRIN3A, GRIP1, GRIP2, GRIPAP1, GRK4, GRK7, GRM7, GRP, GSDMD, GSE1, GSKIP, GSPT2, GSTO1, GSTZ1, GSX2, GTF2H2C, GTF2H3, GTF3A, GTF3C1, GTF3C3, GTF3C6,
GTPBP10, GUCD1, GUCY1A1, GUCY1A2, GUCY2D, GUF1, GUSB, GXYLT2, GZMB, GZMM, H2AC1, HACL1, HAND1, HAPLN3, HAT1, HAUS5, HAUS7, HBM, HCRT, HDDC2, HDGFL1, HEATR1, HECTD4, HELB, HEMK1,
HENMT1, HEPH, HES3, HES6, HEY1, HEYL, HHEX, HHIPL1, HHIPL2, HIBCH, HID1, HINT3, HIPK3, HIRIP3, HIVEP1, HIVEP2, HK3, HLX, HMBS, HMCES, HMGA2, HMGCL, HMGXB3, HMOX1, HMOX2,
HMX1, HMX2, HMX3, HNF1A, HNF1B, HNRNPLL, HOXA13, HOXA4, HOXB1, HOXB2, HOXB3, HOXB4, HOXB5, HOXB6, HOXB8, HOXB9, HOXC13, HOXD3, HOXD4, HPD, HPF1, HPS4, HPS5, HPSE2, HRH1,
HS3ST3A1, HSD11B1L, HSD17B1, HSD3B1, HSDL2, HSF1, HSF2, HSPA14, HSPB9, HSPBAP1, HTR3A, HTT, HYCC1, HYKK, HYPK, I3L7K4_PIG, I3LA07_PIG, I3LAX9_PIG, I3LBW9_PIG, I3LFU3_PIG, I3LM43_PIG, I3LN83_PIG, I3LND9_PIG, I3LQ36_PIG, ID3,
IER3, IER3IP1, IFFO1, IFI35, IFI44, IFNAR2, IFRD2, IFT140, IFT27, IFT38, IFT54, IFT57, IGDCC4, IGF2BP1, IGF2BP2, IGFALS, IGSF1, IGSF11, IGSF8, IGSF9, IGSF9B, IHH, IKBKB, IKBKG, IL10RA,
IL11RA, IL12A, IL17RC, IL18BP, IL20RA, IL21R, IL22RA1, IL25, IL34, IL4R, ILF3, IMMP2L, IMP3, IMPA1, INF2, ING1, ING2, ING3, INHBA, INIP, INKA2, INMT, INO80B, INO80E, INPP1,
INS, INSYN2A, INTS1, INTS11, INTS13, INTS2, INTS4, INTS5, INTS6L, INTS8, IPO11, IPO4, IQSEC3, IRAK1BP1, IRF2BP1, IRF9, IRGQ, IRX3, ISG20L2, ISM2, ISOC2, ISX, ITFG2, ITGA1, ITGA11,
ITGA2B, ITGA5, ITGA8, ITGA9, ITGAE, ITGB1BP2, ITGB6, ITIH1, ITIH2, ITIH4, IZUMO1R, IZUMO2, JADE1, JADE3, JAK2, JCHAIN, JMJD6, JPH1, JPH2, JPH4, K7GRN6_PIG, KASH5, KAT2A, KATNA1, KATNB1,
KATNIP, KAZALD1, KAZN, KBTBD3, KBTBD7, KCNB1, KCNC4, KCND2, KCNE4, KCNG1, KCNG2, KCNG3, KCNH2, KCNIP1, KCNJ11, KCNJ14, KCNJ15, KCNJ2, KCNJ3, KCNK12, KCNK15, KCNK17, KCNMA1, KCNT2, KCNU1,
KCP, KCTD11, KCTD12, KCTD17, KCTD20, KCTD6, KCTD7, KDF1, KDM4C, KDM6B, KHDRBS3, KHK, KIAA0513, KIAA0586, KIAA0754, KIAA1217, KIAA1328, KIAA1958, KIAA2012, KIF11, KIF12, KIF17, KIF20B, KIF24, KIF26B,
KIF27, KIF2C, KIF3B, KIF3C, KIFC3, KIRREL3, KISS1, KLC4, KLF1, KLF8, KLF9, KLHDC4, KLHDC7A, KLHDC7B, KLHDC8A, KLHDC9, KLHL12, KLHL20, KLHL21, KLHL29, KLHL31, KLHL32, KLHL35, KLHL5, KLK1,
KMT2B, KMT2D, KNDC1, KPNA5, KPNA7, KRT18, KRT25, KRT32, KRT72, KRT75, KRT8, KRT82, KRTCAP3, KY, L2HGDH, L3MBTL2, L3MBTL3, LACTB2, LAGE3, LAMA3, LAMA4, LAMC2, LAMTOR2, LAPTM5, LARP6,
LARS2, LBP, LCK, LCMT2, LCN15, LCN6, LCORL, LDB3, LDHD, LDLRAD1, LDLRAD2, LDLRAD4, LEF1, LEMD2, LEPROTL1, LETM1, LETM2, LGALS4, LGI3, LGR4, LHFPL1, LHFPL7, LHX4, LHX6, LHX9,
LIAS, LIF, LIG1, LIG4, LIMK1, LIMS2, LIN37, LIN54, LIN7B, LINGO1, LINS1, LIPG, LIPT2, LLPH, LMBR1L, LMLN, LMNB2, LMTK1, LMTK2, LMX1B, LNPEP, LNPK, LOC100124654, LOC100152206, LOC100152873,
LOC100152878, LOC100152940, LOC100153093, LOC100153094, LOC100153340, LOC100153366, LOC100153468, LOC100153925, LOC100154042, LOC100154182, LOC100154757, LOC100154959, LOC100155138, LOC100156062, LOC100156107, LOC100157018, LOC100157391, LOC100157955, LOC100157987, LOC100158011, LOC100512174, LOC100512210, LOC100512926, LOC100513259, LOC100513362,
LOC100513415, LOC100513517, LOC100513863, LOC100513868, LOC100514009, LOC100514282, LOC100514860, LOC100515551, LOC100515643, LOC100515837, LOC100516084, LOC100516511, LOC100516631, LOC100517129, LOC100517771, LOC100518330, LOC100519177, LOC100520329, LOC100520991, LOC100520992, LOC100521140, LOC100521562, LOC100521877, LOC100522130, LOC100522225,
LOC100522401, LOC100522551, LOC100522887, LOC100523079, LOC100523624, LOC100523670, LOC100524508, LOC100524737, LOC100620521, LOC100620532, LOC100622424, LOC100623255, LOC100623999, LOC100624109-2, LOC100624131, LOC100624136, LOC100625810, LOC100626318, LOC100627167, LOC100736569, LOC100737060, LOC100737912, LOC100737988, LOC100738412, LOC100738739,
LOC100739490, LOC102158088, LOC102158693, LOC102161654, LOC102164650, LOC102165484, LOC106506400, LOC110255204, LOC110255212, LOC110255217, LOC110256581, LOC110258087, LOC110258131, LOC110258642, LOC110259001, LOC110259080, LOC110259162, LOC110259265, LOC396787, LOC641352, LONRF1, LONRF2, LOX, LOXL2, LOXL3,
LOXL4, LPAR4, LPCAT1, LPCAT2, LRCH2, LRFN2, LRFN3, LRIF1, LRP12, LRP3, LRP8, LRRC18, LRRC24, LRRC32, LRRC38, LRRC3C, LRRC4, LRRC43, LRRC57, LRRC73, LRRC75B, LRRC8C, LRRCC1, LRRFIP2, LRRK2,
LRRN3, LRRTM3, LRSAM1, LRWD1, LSM11, LTV1, LXN, LY6H, LYN, LYPD1, LYPD4, LYPD5, LYPD6B, LYPLA2, LYRM1, LYSMD4, LYVE1, LYZ, MAB21L2, MAB21L4, MACO1, MAD2L1, MAD2L2, MAFK, MAGEF1,
MAGEL2, MAGI2, MAGOHB, MAIP1, MAK16, MAMDC4, MAN1C1, MAN2C1, MANBA, MANSC4, MAP1A, MAP1LC3C, MAP2K5, MAP2K6, MAP3K12, MAP3K13, MAP3K14, MAP3K8, MAP6, MAP9, MAPDA, MAPK8IP3, MARCHF8, MARK1, MARVELD2,
MAST2, MASTL, MAT2B, MATCAP2, MATN1, MAU2, MB21D2, MBD1, MC3R, MCCD1, MCF2, MCHR1, MCM3, MCM4, MCM8, MCM9, MCRIP2, MCRS1, MCTP2, MDFI, MDFIC, MDGA1, ME3, MED10, MED24,
MED25, MED4, MED8, MEGF8, MEIS2, MEIS3, MEOX1, MEOX2, MEPCE, MERTK, MESP1, MEST, METAP1, METAP1D, METRNL, METTL1, METTL22, METTL24, METTL25B, METTL2A, METTL4, METTL6, MFAP5, MGAT2, MGAT3,
MGAT4A, MGAT5B, MGME1, MIB2, MICAL1, MICALL1, MICALL2, MICU3, MID1IP1, MID2, MIDEAS, MIER1, MIGA2, MIIP, MINAR1, MINDY3, MINDY4, MIR100, MIR124A-2, MIR1285, MIR146B, MIR181B-2, MIR187, MIR214, MIR218-1,
MIR2411, MIR30D, MIR323, MIR324, MIR34A, MIR362, MIR411, MIR429, MIR484, MIR504, MIR505, MIR9-1, MIR95, MIR98, MIR99B, MIRLET7A-1, MIS18BP1, MKRN2, MLST8, MLX, MMAB, MMD, MMGT1, MMP23, MMP24,
MMS22L, MN1, MNDA, MNMIP1, MNX1, MOB3C, MON1B, MORC3, MOV10, MPHOSPH8, MPI, MPP2, MR1, MRC1, MRE11, MRM1, MRM3, MROH6, MRPL1, MRPL10, MRPL12, MRPL13, MRPL19, MRPL22, MRPL28,
MRPL35, MRPL46, MRPL50, MRPS11, MRPS14, MRPS17, MRPS18B, MRPS25, MRPS27, MRPS30, MRPS31, MRPS34, MRPS35, MRPS5, MRPS7, MRS2, MSANTD2, MSANTD4, MSC, MSH2, MSH5, MSI1, MSMB, MSRB1, MSRB2,
MSX1, MT1A, MTCL1, MTERF1, MTERF2, MTERF3, MTF2, MTFP1, MTFR2, MTG1, MTHFD1L, MTHFD2, MTIF2, MTM1, MTMR11, MTMR14, MTMR4, MTMR9, MTPAP, MTRR, MTX1, MUC1, MVK, MVP, MYBBP1A,
MYBPC2, MYCL, MYCN, MYCT1, MYH7, MYH7B, MYL1, MYO16, MYO18B, MYO1G, MYPOP, MYRIP, MYT1L, N4BP2, N4BP3, NAA16, NAB1, NACAD, NADSYN1, NAGLU, NAGPA, NALF2, NANOG, NAPB, NARF,
NARS2, NCALD, NCAPD2, NCAPD3, NCAPH, NCF1, NCKAP1L, NCKIPSD, NCLN, NCOA7, ND6, NDC1, NDOR1, NDP, NDRG2, NDUFA1, NDUFA10, NDUFA5, NDUFA6, NDUFAF1, NDUFAF3, NDUFAF7, NDUFB11, NDUFS5, NEDD4,
NEFH, NEFM, NEK1, NEK3, NEK6, NEK8, NELFA, NELL2, NEU1, NEURL1B, NEURL3, NEURL4, NEXN, NFATC2, NFKBIE, NFRKB, NFXL1, NGB, NGFR, NHLH2, NHSL2, NHSL3, NIM1K, NIP7, NIT2,
NKAP, NKIRAS1, NKIRAS2, NKX1-2, NKX2-1, NKX2-4, NKX2-5, NKX2-8, NKX3-1, NKX6-1, NLE1, NLGN1, NLN, NLRC3, NLRC5, NLRP7, NME2, NME3, NME6, NMRAL1, NMT2, NMUR1, NMUR2, NOAZFP, NOB1,
NOC3L, NOC4L, NOL10, NOL4, NOL6, NOL8, NOLC1, NOP2, NOPCHAP1, NOS1AP, NOS2, NOXO1, NPAS3, NPAT, NPFF, NPFFR2, NPHP1, NPHP3, NPL, NPLOC4, NPM3, NPR2, NPSR1, NPTXR, NR0B1,
NR2C2AP, NR2E1, NR3C1, NR5A1, NR5A2, NRAP, NRBF2, NRDE2, NRG3, NRG4, NRIP1, NRIP2, NRIP3, NRL, NRXN2, NSD1, NSD2, NSL1, NSMAF, NSMCE4A, NSRP1, NSUN3, NSUN4, NT5DC3, NT5E,
NT5M, NTF3, NTF4, NTM, NTMT1, NTN3, NTNG1, NTNG2, NTPCR, NUAK1, NUAK2, NUB1, NUBP2, NUDC, NUDCD3, NUDT1, NUDT13, NUDT14, NUDT16, NUDT17, NUDT19, NUDT2, NUDT5, NUP107, NUP188,
NUP42, NUP54, NUP93, NXPE3, NXT1, NYAP2, OAS1, OASL, OAZ2, OBI1, OCIAD2, OCSTAMP, ODAD4, ODF2L, ODR4, OGDHL, OGG1, OIP5, OLFM3, OLFML2B, OLIG1, OMA1, ONECUT2, OPA1, OR10A4,
OR10S1, OR1D5, OR51E2, OR51F2, OR5C1, OR6V1, ORC1, ORC3, ORC5, ORC6, OSBP2, OSBPL10, OSGEPL1, OSR1, OSR2, OTOS, OTUD6B, OTUD7B, OTULIN, OVOL1, OXNAD1, OXSM, P2RX6, P2RY1, P2RY14,
P3H4, P4HTM, PAAF1, PACC1, PACS1, PADI3, PAEP, PAG1, PAICS, PAK1IP1, PAK3, PANX1, PAOX, PAPLN, PAPOLG, PAQR4, PAQR5, PAQR6, PAQR9, PARD6B, PARP12, PARP14, PARP8, PARS2, PARVB,
PARVG, PAX4, PBK, PBX3, PCGF1, PCGF3, PCGF6, PCID2, PCK2, PCMT1, PCNP, PCNX2, PCSK4, PCSK9, PCYOX1L, PCYT1B, PDCD1LG2, PDCD7, PDCL, PDE10A, PDE11A, PDE12, PDE1B, PDE3A, PDE4B,
PDE7B, PDE9A, PDGFA, PDIA2, PDIK1L, PDK2, PDP2, PDYN, PDZD11, PDZD7, PEAR1, PEBP4, PECAM1, PEF1, PELO, PELP1, PENK, PEX12, PEX13, PEX14, PEX2, PFDN2, PFDN6, PFKFB1, PFKFB4,
PGAM2, PGAP6, PGLYRP4, PHC1, PHF1, PHF10, PHF14, PHF23, PHF7, PHF8, PHKB, PHKG2, PHLPP2, PHTF1, PHTF2, PHYHD1, PHYHIP, PHYHIPL, PHYKPL, PI15, PI16, PIAS4, PICK1, PIDD1, PIEZO2,
PIF1, PIGH, PIGQ, PIGX, PIGZ, PIK3C2B, PIN1, PIPOX, PITPNM3, PITRM1, PKD1, PKD2L1, PKIA, PKLR, PKN3, PKP2, PLA1A, PLA2G1B, PLA2G4A, PLA2G6, PLA2R1, PLAA, PLAAT3, PLAC9, PLAG1,
PLAT, PLAU, PLAUR, PLCD1, PLCD3, PLCD4, PLCG2, PLCH1, PLCH2, PLCXD3, PLEKHG5, PLEKHG6, PLEKHH2, PLEKHO1, PLEKHS1, PLIN2, PLIN3, PLIN4, PLK1, PLK3, PLPP5, PLPP6, PLPP7, PLPPR1, PLS1,
PLXND1, PMEPA1, PML, PMM1, PMS2, PNO1, PNOC, PNPLA4, PNPLA8, PNPO, POFUT1, POGLUT1, POGLUT3, POLB, POLD1, POLD2, POLDIP2, POLE, POLE3, POLG, POLI, POLL, POLR1A, POLR1B, POLR1E,
POLR1F, POLR1H, POLR2H, POLR2J, POLR3B, POLR3C, POLR3E, POLR3F, POLR3GL, POMT1, POP4, POSTN, POU2AF1, POU3F1, POU3F4, PPARG, PPAT, PPEF1, PPFIBP1, PPID, PPIH, PPM1J, PPM1M, PPME1, PPOX,
PPP1R14C, PPP1R16B, PPP1R1A, PPP1R21, PPP1R26, PPP1R35, PPP1R3B, PPP1R3D, PPP1R3G, PPP1R8, PPP1R9B, PPP2R2C, PPP2R3A, PPP2R5B, PPP2R5D, PPP3R1, PPP4R4, PPP5C, PPP6R2, PPTC7, PRDM10, PRDM12, PRDM15, PRDM5, PRDM6,
PRDX4, PREB, PRF1, PRICKLE3, PRIM1, PRIM2, PRKAB1, PRKAG2, PRKAR1B, PRKCG, PRKCQ, PRKCZ, PRKD2, PRKDC, PRKRA, PRLR, PRM2, PRMT7, PRMT9, PRND, PROCR, PROK1, PRPF3, PRPF31, PRPF4,
PRPF40B, PRPH, PRPSAP1, PRR19, PRR35, PRRC2B, PRRG2, PRRT2, PRSS16, PRSS22, PRSS53, PRSS55, PRSS56, PRTFDC1, PRX, PRXL2B, PSD, PSD3, PSEN2, PSMA2, PSMA5, PSMB9, PSMC2, PSMC6, PSMD14,
PSMD9, PSMG4, PSTPIP1, PTCD2, PTCD3, PTCRA, PTGES3, PTGR1, PTGR2, PTGS1, PTH1R, PTH2, PTK2B, PTK7, PTPA, PTPN23, PTPN7, PTPRB, PTPRC, PTPRE, PTPRJ, PTRH1, PTRH2, PUS7, PWP1,
PWP2, PXYLP1, PYCR2, PYM1, PYROXD1, PYROXD2, QPCTL, QRFP, QRFPR, QRICH2, R3HCC1L, R3HDML, RAB11FIP3, RAB11FIP4, RAB11FIP5, RAB20, RAB26, RAB31, RAB34, RAB3B, RAB3IP, RAB4A, RAB4B, RAB7B, RABGAP1L,
RABGGTA, RABL6, RACGAP1, RAD18, RAD51AP1, RAD51B, RAD54L2, RAF1, RAI2, RALGPS2, RAMP1, RANBP17, RANBP3, RANBP6, RANGRF, RAP1GDS1, RAPGEF4, RAPGEF5, RARS1, RARS2, RASA3, RASGEF1A, RASGRP3, RASIP1, RASL10A,
RASSF1, RASSF10, RASSF4, RASSF6, RAX, RBAK, RBBP9, RBFOX1, RBM12B, RBM14, RBM15B, RBM17, RBM19, RBM23, RBM27, RBM41, RBM42, RBM4B, RBPMS, RCBTB1, RCBTB2, RCC1L, RCCD1, RCHY1, RCL1,
RDH14, RDH5, RECQL5, REEP4, REL, REM1, REV1, REXO1, REXO5, RFC1, RFC4, RFFL, RFWD3, RGP1, RGR, RGS10, RGS12, RGS2, RGS4, RGS6, RGS7BP, RGSL1, RHBDD1, RHBDD3, RHBDF1,
RHBDF2, RHBDL1, RHBDL2, RHCG, RHOD, RHOU, RHOV, RHPN2, RILP, RILPL2, RIMBP2, RIMKLA, RIMKLB, RIMS1, RINL, RINT1, RIPK1, RIPK3, RIPOR1, RIPPLY1, RITA1, RLF, RMC1, RMDN2, RMP64,
RNASEH1, RNF121, RNF122, RNF123, RNF125, RNF135, RNF138, RNF144B, RNF151, RNF157, RNF182, RNF20, RNF214, RNF222, RNF223, RNF25, RNF40, RNF5, RNF6, ROBO4, ROR2, RP1L1, RPAP1, RPAP3, RPIA,
RPL10L, RPL17-C18orf32, RPL22, RPL26L1, RPL27, RPL38, RPRD1A, RPRML, RPS11, RPS19, RPS27L, RPS6KA1, RPTOR, RPUSD1, RPUSD3, RRAGD, RRM2, RRN3, RRP12, RRP9, RRS1, RSPH14, RSPO2, RSRC1, RTCA,
RTN4IP1, RTRAF, RUFY3, RUFY4, RUNX1, RUNX1T1, RUSC2, RUVBL2, RWDD1, RWDD3, RXRG, RXYLT1, S100A16, SACK1F, SACK1G, SAE1, SAG, SALL1, SAMD14, SAMTOR, SARNP, SART3, SASS6, SATB1, SBF1,
SBSPON, SCAF1, SCARA5, SCARF2, SCART1, SCG5, SCLT1, SCML2, SCN1B, SCN3A, SCN4A, SCN5A, SCN7A, SCNM1, SCNN1D, SCO2, SCRT1, SCUBE1, SCUBE2, SCYL3, SDAD1, SDC3, SDCCAG8, SDF2L1, SDR39U1,
SDR9C7, SDSL, SEC14L2, SEC16B, SEC31B, SEC61G, SECISBP2, SELENBP1, SELENOO, SELENOS, SELENOT, SELP, SEMA3A, SEMA3G, SEMA4A, SEMA4C, SEMA4F, SEMA4G, SEMA6A, SEMA6C, SEMA7A, SENP2, SEPHS1, SEPTIN9, SERAC1,
SERINC2, SERPINA3-2, SERPINA5, SERPINB2, SERPINB8, SERPINB9, SERTAD1, SERTAD4, SESN2, SETD1B, SETDB1, SEZ6L, SF3B6, SFI1, SFSWAP, SFT2D3, SFTA2, SFXN2, SGCG, SGCZ, SGF29, SGK3, SGSM1, SGSM3, SGTB,
SH2B1, SH2D4B, SH2D6, SH2D7, SH3TC2, SHARPIN, SHE, SHISA2, SHISAL1, SHOX2, SHPK, SHPRH, SHROOM2, SHROOM3, SIDT1, SIGLEC15, SIGLEC5, SIK1, SIM1, SIM2, SIPA1L2, SIRAL2, SIRT1, SIRT7, SIX2,
SIX6, SKA3, SKOR2, SLA-DMB, SLAIN1, SLC11A1, SLC12A7, SLC12A9, SLC14A1, SLC15A2, SLC16A13, SLC17A5, SLC18A2, SLC1A1, SLC1A3, SLC1A7, SLC20A2, SLC22A15, SLC22A6, SLC24A1, SLC24A2, SLC25A20, SLC25A21, SLC25A32, SLC25A34,
SLC25A40, SLC25A47, SLC26A2, SLC26A6, SLC27A3, SLC27A4, SLC28A1, SLC2A13, SLC2A7, SLC30A4, SLC30A8, SLC31A2, SLC32A1, SLC33A1, SLC34A2, SLC35A1, SLC35A3, SLC35B2, SLC35D3, SLC35E2, SLC35E4, SLC35F2, SLC35F6, SLC35H1, SLC37A1,
SLC38A10, SLC39A11, SLC39A8, SLC3A1, SLC44A3, SLC44A5, SLC45A1, SLC45A3, SLC46A3, SLC47A2, SLC4A1AP, SLC4A3, SLC5A1, SLC5A2, SLC5A6, SLC60A2, SLC66A2, SLC68A1, SLC6A4, SLC7A1, SLC7A7, SLC8A1, SLC9A2, SLCO1A2, SLCO1C1,
SLCO2A1, SLFNL1, SLITRK5, SLITRK6, SLPI, SLTM, SLU7, SLX4, SMAD7, SMARCD2, SMARCD3, SMC1A, SMC4, SMC6, SMIM19, SMN1, SMOX, SMPD2, SMPD3, SMS, SMTNL2, SMUG1, SMURF1, SMYD4, SMYD5,
SNAP91, SNAPC1, SNED1, SNPH, SNRNP35, SNRNP48, SNRPA1, SNRPC, SNRPD3, SNRPE, SNTA1, SNUPN, SNX11, SNX2, SNX20, SNX21, SNX24, SNX25, SNX33, SNX7, SOCS4, SOHLH1, SORBS3, SORCS3, SORD,
SOST, SOWAHB, SOX21, SP6, SP7, SP9, SPACA4, SPACA6, SPAG8, SPATA13, SPATA17, SPATA18, SPATA20, SPATA2L, SPATA3, SPATA6, SPC25, SPCS1, SPG21, SPICE1, SPINK4, SPIRE2, SPMI, SPNS3, SPOP,
SPPL2A, SPRED3, SPRTN, SPRY2, SPRY3, SPRYD3, SPRYD4, SPSB3, SPSB4, SPTB, SPTLC3, SRCIN1, SRGAP1, SRM, SRP54, SRRD, SRSF12, ssc-miR-19b, ssc-miR-2366, ssc-miR-28-5p, ssc-miR-365-3p, ssc-miR-708-5p, ssc-miR-92a, SSRP1, SSTR1
